lactate metabolic process
Xenopus tropicalis, Gene Ontology annotations

The chemical reactions and pathways involving lactate, the anion of lactic acid.

Identifier: GO:0006089
Synonyms: 2-hydroxypropanoate metabolic process; 2-hydroxypropanoate metabolism; alpha-hydroxypropionate metabolic process; alpha-hydroxypropionate metabolism; lactate metabolism
Parent terms: is a monocarboxylic acid metabolic process
Child terms with annotated genes: lactate catabolic process (1)
Aspect: biological process
Evidence codes: IBA biological aspect of ancestor

Genes annotated directly (3):
- ldhb (lactate dehydrogenase B): involved in, IBA
- uevld (UEV and lactate/malate dehyrogenase domains): involved in, IBA
- ldha (lactate dehydrogenase A): involved in, IBA

Further genes annotated to more specific terms (1):
ldhd
